Therapeutic Target Database, clinical trial target

Drugs by highest clinical status
Phase 2: PLECONARIL (modulator)

Function: Soluble capsid protein may play arole in viral immunoevasion.
Class: Caliciviridae capsid protein
Synonyms: p30; Soluble capsid protein; ORF2; Capsid protein VP1; CP of Norwalk virus
Gene: PicVir VP1
Target: Picornavirus Capsid protein VP1 (PicVir VP1)
